CAL851 BREAST
Homo sapiens, Enrichr library Cancer Cell Line Encyclopedia

Set type: genes highly expressed in a cancer cell line relative to other lines
Resource: https://portals.broadinstitute.org/ccle/home

Genes (107):
A2ML1 ACTG2 ADAM15 ADAM5 ADAM6 ADGRF4 ADRA2B ALPP ARL14 C13ORF41 C1QTNF1 C5orf46 CALML5 CAPN14 CAPS CASP14 CCDC190 CCN5 CLDN6 CNTN3 CPZ CXCL11 EPPIN ERP27 FAM174B
FOXI1 FPR1 FRMD8P1 FYB1 GABRP GCG GLB1L GPRIN2 HAS1 HTR6 HYAL4 IL17C IL34 INHA KCNIP3 KCNQ4 KLHDC7B KLHL34 KLK5 KMO KRT6B KRT81 KRT86 KRT9 LINC00028
LLGL1 LOC100505574 LOC100506174 LOC100506348 LOC100507164 LOC100652824 LOC375196 LPIN3 LYPD3 LYPD5 MAL MGP MUC6 NCCRP1 NOX5 NPB OLFM4 OSBP2 P2RY6 PAPPA PERM1 PIP4P1 PLCXD3 PLEKHN1 PLIN4
PXDNL RARRES1 RHCG ROBO4 SCGB3A2 SERPINA3 SERPINB9P1 SIRPB1 SLC1A6 SLC28A1 SLC28A3 SLC37A2 SLC39A2 SOX15 SPATA8 SPESP1 SULT2B1 TIMP4 TLR1 TMEM95 TMPRSS11E TNNC2 TP53TG5 TRAJ28 TRAV40
TRIM17 TULP1 TYMP UPK1B UPK2 UPK3B WFDC3
